Organism: Caenorhabditis elegans
Source: WormEnrichr library Anatomic Associations WormBase 2018
Set type: genes associated with an anatomical structure

Genes (20):
- gcy-2 (pseudo)
- tax-6 (Serine/threonine-protein phosphatase 2B catalytic subunit)
- gpa-14 (Guanine nucleotide-binding protein alpha-14 subunit)
- unc-46 (Lysosome-associated membrane glycoprotein 5)
- magi-1 (Guanylate kinase;Membrane-associated guanylate kinase, WW and PDZ domain-containing protein 2;PDZ domain-containing protein)
- ser-2 (G-protein coupled receptors family 1 profile domain-containing protein;Tyramine receptor Ser-2)
- frpr-4 (G-protein coupled receptors family 1 profile domain-containing protein)
- dpy-14 (Nematode cuticle collagen N-terminal domain-containing protein)
- mig-10 (Abnormal cell migration protein 10)
- ser-1 (G-protein coupled receptors family 1 profile domain-containing protein)
- madd-4 (Protein madd-4)
- nlp-22 (Neuropeptide-Like Protein)
- ins-3 (putative insulin-like peptide beta-type 3)
- glr-2 (Glutamate receptor 2)
- ins-4 (putative insulin-like peptide beta-type 1)
- unc-5 (Netrin receptor unc-5)
- acc-2 (Acetylcholine-gated chloride channel subunit acc-2)
- eat-4 (Major facilitator superfamily (MFS) profile domain-containing protein;putative vesicular glutamate transporter eat-4)
- ttx-7 (Inositol monophosphatase ttx-7)
- dop-2 (Dopamine receptor 2)

Gene set: RIA(WBbt:0006833)
